ALB
Homo sapiens, Enrichr library BioPlex 2017

Set type: proteins that physically interact with the named protein or belong to its complex
Resource: http://bioplex.hms.harvard.edu/

Genes (11):
SNX27, ADAMTS18, DDX31, CCDC82, RALBP1, UPF3A, CA8, MAPK6, HSPA8, ZNF558, GDPD1
